regulation of microtubule polymerization
Canis lupus familiaris, Gene Ontology annotations

Any process that modulates the frequency, rate or extent of microtubule polymerization.

Identifier: GO:0031113
Parent terms: is a regulation of microtubule polymerization or depolymerization; is a regulation of protein polymerization; is a regulation of supramolecular fiber organization
Regulates: regulates microtubule polymerization
Child terms with annotated genes: regulation of microtubule nucleation (8); negative regulation of microtubule polymerization (8); positive regulation of microtubule polymerization (18)
Aspect: biological process
Evidence codes: IEA electronic annotation

Genes annotated directly: involved in, IEA (6):
GBA2, MAPRE3, CAMSAP3, KIF21A, CAMSAP2, ABL1

Further genes annotated to more specific terms (27):
- SLAIN1 (SLAIN motif family member 1)
- INPP5J (inositol polyphosphate-5-phosphatase J)
- PSRC1 (proline and serine rich coiled-coil 1)
- NME7 (NME/NM23 family member 7)
- CLIP3 (CAP-Gly domain containing linker protein 3)
- DCTN1 (dynactin subunit 1)
- TBCD (tubulin folding cofactor D)
- EML2 (EMAP like 2)
- CDH5 (cadherin 5)
- OCLN (occludin)
- SLAIN2 (SLAIN motif family member 2)
- FES (FES proto-oncogene, tyrosine kinase)
- HSPA1A (heat shock protein 70)
- SNCA (synuclein alpha)
- NUMA1 (nuclear mitotic apparatus protein 1)
- PDE4DIP (phosphodiesterase 4D interacting protein)
- STMN2 (stathmin 2)
- CKAP5 (cytoskeleton associated protein 5)
- NAV3 (neuron navigator 3)
- CDK5RAP2 (CDK5 regulatory subunit associated protein 2)
- GIT1 (GIT ArfGAP 1)
- ANKRD53 (ankyrin repeat domain 53)
- CLIP1 (CAP-Gly domain containing linker protein 1)
- RPS3 (ribosomal protein S3)
- TUBB4A (tubulin beta 4A class IVa)
- LOC475831 (myomegalin-like)
- DRG1 (developmentally regulated GTP binding protein 1)
